Organism: Xenopus laevis
Source: Gene Ontology annotations
Aspect: molecular function
Evidence codes: IEA electronic annotation

Genes annotated directly (1):
- agxt2.L (alanine--glyoxylate aminotransferase 2 L homeolog): enables, IEA

GO term: (R)-3-amino-2-methylpropionate:pyruvate transaminase activity
Catalysis of the reaction: (R)-3-amino-2-methylpropanoate + pyruvate = 2-methyl-3-oxopropanoate + L-alanine.
Identifier: GO:0047305
Synonyms: (R)-3-amino-2-methylpropanoate aminotransferase activity; (R)-3-amino-2-methylpropanoate transaminase activity; (R)-3-amino-2-methylpropionate transaminase activity; (R)-3-amino-2-methylpropionate-pyruvate aminotransferase activity; (R)-3-amino-2-methylpropionate-pyruvate transaminase activity
Parent terms: is a transaminase activity
